Organism: Homo sapiens
Source: Gene Ontology annotations
Aspect: biological process
Evidence codes: IDA direct assay

Genes annotated directly (1):
- BIRC7 (baculoviral IAP repeat containing 7): involved in, IDA PMID:18034418

GO term: regulation of natural killer cell apoptotic process
Any process that modulates the occurrence or rate of natural killer cell death by apoptotic process.
Identifier: GO:0070247
Synonyms: regulation of NK cell apoptosis
Parent terms: is a regulation of lymphocyte apoptotic process
Regulates: regulates natural killer cell apoptotic process
